Transcription factor: PAX2 (paired box 2)
Species: Homo sapiens
Database: ChEA3 tissue library, lymphatic
Content: genes co-expressed with the factor in samples of this tissue

Co-expressed genes (300):
PRAMEF4, CH507-152C13.3, SLC26A3, CRYAA, BPIFA2, KRT87P, UROC1, SLC22A31, GHRH, CYP19A1, CKMT1B, CLCNKA, FGF21, UNC93A, PCSK9, GLDN, BCL2L10, CYP21A2, ITLN2, CES1P1, SLC13A2, FBXO27, NECAB2, MOS, IL20,
CYP2B6, PRODH, IL25, ONECUT1, CH507-42P11.2, RP1-81D8.4, IGFBP1, SLC12A1, RP11-302F12.1, CRIP3, CKMT1A, CBLN1, TMEM92, BANF2, FN3K, SLC38A8, CYP11A1, TBC1D3, CAMK2N2, PRAMEF10, SLC15A5, MASP2, IL17D, DUSP9, PRAMEF33,
TLE6, AVPI1, CATIP, SULT4A1, AC007325.2, RAB40B, HSD11B1, HSF2BP, VAX2, ACSF2, SYT7, CYP2A6, UPP2, CFAP90, DNM1, TRIM50, WI2-2373I1.1, LCN12, PLPPR1, DUSP23, CYP3A7, RP11-350E12.4, C5AR2, LHX3, ASS1P7,
CTB-50L17.14, CHAD, NAT8, PTGDS, MRPL42P4, RHOD, TRIM31, SLC22A17, RP11-248B24.5, NKX1-1, CEBPA, FAHD2A, OGDHL, APOC2, PCBD1, CHI3L1, DUSP13B, LEAP2, CTH, SIK1, TESC, BX842568.1, HDHD3, INSIG1, EFNA1,
ERICH5, RPS28P1, FAM20A, GOLT1A, MTND5P18, FXYD2, GLS2, A1BG, TRMT112P4, SAA1, HSD17B14, FA2H, TCEA2, SAA2, CD14, ALDH1L1, LRRC10B, SLC38A3, PLIN5, DHODH, KLHL25, MAMDC4, ACNATP, MVK, C4B_2,
MT3, GPC4, AGPAT2, LHX5, VN1R48P, AGXT, PRAMEF15, ANGPTL8, USP35, SLC13A3, DGCR6, FBP1, COX5BP2, XXBAC-B444P24.10, PPARGC1A, RP1-63P18.2, AC138472.4, RBP5, ITIH3, CPLX1, SLC2A9, GPX3, NRTN, RP11-166N6.1, HNRNPA1P21,
HSPB6, GCSH, NAGS, C3P1, LCNL1, CCT8P1, CREB3L3, SLC67A1-AS, DACT2, CFHR2, CYP2A7, ASS1P9, DCPS, STARD10, MTCO1P39, SDSL, RGN, GUCA2B, RIPPLY1, ASPHD1, CES5A, GOT1, EFNA2, AC005357.1, SLC51A,
RP11-1113L8.2, LBX1, CPN2, MTARC2, CIMIP2C, ORM2, FTLP14, AMDHD1, SCTR, LOC102724560, ABCC6P1, DNAJC19P8, JPH3, TCEA3, APOA5, SS18L1, ASS1, SLC13A5, KRTAP5-6, FUOM, C9orf50, CHCHD10, HGFAC, RP11-666A1.4, URB1,
MICF, RP11-244K5.7, BAAT, MST1L, RP11-370I10.4, PRAP1, RPSAP70, HKDC1, GHRHR, SEMA3B, RP5-966M1.6, IP6K3, PXMP2, RP11-365O16.1, ARSLP1, MTND3P25, HAL, MAGIX, C8G, RIDA, NOX1, WDR13, CYP21A1P, FAM222A, KLHDC7A,
MUSTN1, RP11-336N8.2, REEP6, NR1I3, MAP1LC3A, CPTP, CYP4F3, MTND4LP11, GPT, MLPH, GAD1, MTND3P8, HPR, GS1-21A4.2, MCRIP2, LL0XNC01-16G2.1, GJB1, PCNAP4, RP3-393E18.3, LDHD, CES1, SDS, NXNL1, STRC, SLC12A7,
NTMT1, SORCS2, TYMP, TMEM176A, OR10J6P, QDPR, MRPL41, SERINC2, APOC3, UQCRQ, NDUFA3P4, CH17-78J1.1, ROPN1B, SLC43A1, PLA2G2A, ZNF579, AC007326.9, GALR3, SLC25A38, CYP8B1, GCGR, ASPG, C4BPB, RP11-400G3.5, SERPINF2,
SLC27A4, LRG1, NR1H4, MFSD2A, MAT1A, MT-ATP6, FAM167B, TM7SF2, PRLH, RP11-255M6.1, VN2R3P, ECHDC2, AP001425.14, ACSM2A, ZNF511-PRAP1, VWA1, TMEM278, SCUBE1, APMAP, FBXO17, CFHR3, APOA2, RP5-1087E8.2, HGD, GLYCTK
